Organism: Homo sapiens
Source: Harmonizome dataset CTD Gene-Disease Associations
Set type: disease
Association: gene-disease associations by manual literature curation
Measurement: association by literature curation

Genes (654):
CSF3, CSF2, IL10, IL1B, TFF3, MTHFR, IL1RN, TYMS, CDKN1A, CASP3, BCL2, TYMP, TP53, FAS, ABCC1, BIRC5, BAX, CASP8, ERBB2, H2AX, PARP1, BCL2L1, RB1, ABCG2, RELA,
TNFSF10, CASP9, MAPK3, TGFB1, MAPK1, IL6, MCL1, TNFRSF10B, AKT1, ABCB1, VEGFA, MYC, NFKBIA, CDK2, FASLG, XIAP, TNF, S100P, MDM2, THBS1, CDKN1B, NRP1, BRCA1, DPYD, CCND1,
SOD2, PTGS2, BID, CFLAR, FHL1, CCNB1, EGFR, VCAM1, TFAP2A, JUN, CXCL8, MGMT, CDK1, ARL6IP5, CASP7, CASP6, DDIT3, GSTP1, GADD45A, BBC3, BIRC2, ABCC2, MAPK14, ERCC1, TOP2A,
RBM17, BAD, STAT3, TAP1, SLC29A1, GSK3B, MXI1, MPO, RAMP1, HSPA2, CCNA2, SAT1, BIRC3, PMP22, MATN2, CCND3, TNFRSF10A, UNG, PLK1, PCNA, S100A4, BAK1, NFKB1, EGR1, TLR4,
TFPI, AREG, SGK1, FGF2, F3, ATP7A, UBE2C, AURKA, BTG2, HSPE1, SPP1, MBP, CYP3A4, FOS, PMAIP1, CAT, DDIT4, MMP3, MOK, CCL2, PRC1, POR, CXCL12, SFN, PRKCD,
SPARC, MAGEA6, PLAU, CES2, EGF, CDA, PLA2G4A, RGS2, MMP9, IGFBP3, RAD51, TRIM2, ERBB3, EPO, ANXA2, CYCS, COL4A1, PPARG, PIGA, NUSAP1, NPPB, BCL2L11, HIF1A, CDKN2A, RRM2,
CCN2, ANKRD1, BTG3, ACKR3, GDF15, PLAT, PTEN, IL2, INSIG1, EDNRB, EDN1, CLU, GEM, G0S2, PSAP, E2F1, CDC6, ALDH1A1, AXL, CITED2, CHEK1, TNNI3, MCM6, ADAM19, CAV1,
S100A11, CD44, HSPB1, NR3C1, TAGLN, RPS6KB1, CCNE1, HSPA5, BMP4, FDFT1, FAM171A1, ALB, DHFR, AKAP12, MAPK8, IGFBP5, ABCC4, PRNP, IFNG, BSCL2, PKP2, TXNRD1, MT1A, GSTM1, TRIB2,
CYC1, OXCT1, HBEGF, RGS4, NEDD9, ATF3, CALR, BNIP3, SERPINE1, SLC19A1, FCGR2A, TNFRSF11B, CDC20, OSBPL10, SPHK1, XRCC1, FYN, APEX1, CYBA, MME, ERBB4, DBF4, MKI67, ABCC5, TGFA,
TERT, IFI30, DUSP2, HSPA8, COL4A2, BCAR3, CHI3L1, CCN1, SRXN1, SERPINH1, KRT8, TXNIP, TP53I3, SPON1, APOE, MARCKS, ICAM1, CTNNB1, ZBTB20, DCN, GPX3, GFRA1, EPOR, TGFB2, PPARA,
BUB1B, TMSB4X, RRM2B, EIF4EBP1, CEBPB, BUB3, IFITM1, SERPINB2, VLDLR, CCNG2, IGFBP7, CDC25B, NOS3, DIABLO, IL4, LCN2, LMCD1, PROCR, SP1, MAPT, ATF4, CDH1, TRAF1, POLA1, ID2,
LHB, NOX4, OSMR, HMGA2, TMSB10, POSTN, ADD3, NQO1, TEK, SLC25A4, PLK3, TFPI2, ZFP36L1, INHBA, HMOX1, SERPINE2, RFC3, MAP2K3, NRG1, UQCRFS1, KIF3A, ALAS1, COL6A1, CASP1, COL6A3,
XRCC5, CTSL, PTPN13, PFKP, TPM1, ATF5, LIG1, MIR34A, RTKN, SEC31A, GCLC, FHL2, FN1, GADD45G, PPP1R2, ITGAV, RAF1, VCAN, DUSP4, IFI6, PPARD, DEK, SMPDL3A, MTOR, SDC1,
IL1A, PIK3R1, LGALS3, NES, MTHFD2, CD40LG, BDNF, SLC31A1, HMGN3, APOBEC3C, NRIP1, CYP2C9, FXYD3, ISG15, TNFAIP3, MAD2L1, LBH, FSHB, PRKCB, MAP2K1, MYB, SOX4, CBR3, RASL11B, APAF1,
P4HA2, PTK2, CD274, CSE1L, PDIA4, DES, CYBB, NME1, MAP2, ASS1, LMO7, H4C3, CXCL1, EMP1, CCNG1, ABCC3, MAP2K2, TOP1, HDGFL3, RBM34, IGDCC4, GJA1, STAT1, CYP3A5, IER3,
TIMP1, TCF7L2, HDAC4, FANCG, TNS3, EMP2, ARF1, CD55, IGFBP4, DNMT3B, IRS1, VIM, CDC25A, CCNB2, RUNX3, LGALS8, BIN1, CA12, MMP2, SLC46A1, ST3GAL5, LDHB, CKS2, E2F3, COL3A1,
CHEK2, RGS13, MDFIC, VDAC1, BUB1, RGS1, GRK5, SLC25A1, DCT, ODC1, CX3CL1, AGR2, MAP3K5, RND2, HSD17B4, NUPR1, PTGES, CRYAB, SRGN, RBPMS, EMP3, CYP1A2, KRT19, CXCR4, FASN,
WTAP, AKR1B1, TFF1, ANKRD28, XBP1, PTPRD, CDKN3, ATP1A1, GHR, HLA-G, DST, PDLIM7, NOS2, ATM, TPD52, ZFP36L2, C3, SMAD2, PBX3, PDE4B, CKB, HDAC1, IER5, PTGS1, BECN1,
MAPK9, PLIN2, MDK, TIMP2, PLSCR1, CTSH, XRCC3, MELK, ATF2, AKR1C3, TOB1, PDXK, SLC16A6, MSMO1, MCM2, NINJ1, SRM, PAWR, SYTL2, WIPI1, ARHGAP24, METRN, MAGED1, SH3BGRL3, HMG20B,
ZNF552, ABCB11, MCAM, ERCC2, F2, ANGPT1, SMOX, GSTA4, SLC2A3, F2R, FLT1, NR1I2, MAPKAPK2, TNFSF9, HMGCS2, GAMT, STAT6, ABCB4, FOXO3, BBS4, SLC2A2, GRIA3, RUNX1, GPX1, KLF6,
ARHGDIA, ECHS1, BCAT1, SRC, RRAD, POLE2, PHLDA2, PHLDA3, NFIB, KDM4B, MLLT3, THNSL2, RPS6, TRIB1, AGT, IDH2, SRI, NGF, MFN2, SLC2A1, HSPA4L, WNT5A, ATP2A2, MMP1, PKIA,
C1QB, LDHA, RGS16, CANX, CYP2C8, PROM1, CLDN4, IL18, G6PD, SMAD3, PER1, FOLR1, MPZL1, FUCA1, ITPKA, LRBA, KIF23, KITLG, MAF, KPNA2, BMP7, ADA, ACVR1C, LIMCH1, MAP7,
TENT5A, ARL4C, SLBP, TJP3, PITPNC1, DUSP6, APOB, SESN1, PBK, ABCA5, MAPK7, TAX1BP3, PRKDC, RGS10, CHAC1, HMMR, HRAS, PMEL, TP53BP1, EPCAM, TNFRSF10C, SMOC2, MYOF, MACF1, AVPI1,
ANXA4, DNMT1, LMNB1, SMAD7, S100A10, ANGPTL2, XAF1, RBMS1, SDHB, FNDC3B, MYO6, TIPIN, SRPX, NGFR, FADS1, PCK2, AFP, COX17, STC2, KCTD12, FKBP1B, B4GALT1, BST2, CD9, HSPA1B,
COL1A1, CYLD, FUBP1, SLC22A7, CDK4, SKP2, VDR, NR4A3, HSPA1A, TSPAN8, RIPPLY3, MTHFD1L, PPP1R1B, DKK1, CNR1, DKK3, FLNC, EFHD1, DPYSL3, PHGDH, ABHD2, UBE2L6, IL17RB, ADCY7, NKAIN1,
CCND2, CSF1, NCF2, ECH1, IL12A, GART, PERP, ATP5PO, CLDN2, CAVIN3, DLC1, BAG3, CD38, MSH2, RANBP1, MAP2K6, LTF, PSAT1, CTSB, SOD1, ALDH3A1, SLC7A5, RASA1, TGFBR3, THNSL1,
UGT1A6, KDELR3, CLDN7, CAMK2N1

Gene list: Mucositis
Link: http://ctdbase.org/detail.go?type=disease&acc=MESH:D052016
